microRNA set: TYW1
Species: Homo sapiens
Database: miEAA, miRTarBase mature

microRNAs (1):
- hsa-miR-26a-5p
